Organism: Drosophila melanogaster
Source: Alliance of Genome Resources curated wild-type expression

Genes expressed here (201):
- 18w: (embryonic stage 9, RNA in situ) PMID:15501232; (embryonic stage 12, RNA in situ) PMID:15501232; 2 more
- ab: (embryonic stage 12, RNA in situ); (embryonic stage 11, RNA in situ)
- Acf: (embryonic stage 10, RNA in situ) PMID:15501232; (embryonic stage 9, RNA in situ) PMID:15501232; 2 more
- aln: (embryonic stage 12, RNA in situ); (embryonic stage 11, RNA in situ)
- alpha-Cat: (embryonic stage 10, RNA in situ) PMID:15501232; (embryonic stage 9, RNA in situ) PMID:15501232; 2 more
- alpha-Spec: (embryonic stage 12, RNA in situ); (embryonic stage 11, RNA in situ)
- Ank2 (Ankyrin 2): (embryonic stage 11, RNA in situ); (embryonic stage 12, RNA in situ)
- aos: (embryonic stage 12, RNA in situ) PMID:15501232; (embryonic stage 10, RNA in situ) PMID:15501232; 2 more
- apt: (embryonic stage 10, RNA in situ) PMID:15501232; (embryonic stage 12, RNA in situ) PMID:15501232; 2 more
- Art4: (embryonic stage 11, microarray) PMID:15501232; (embryonic stage 10, microarray) PMID:15501232; 2 more
- ase: (embryonic stage 9, RNA in situ) PMID:15501232; (embryonic stage 10, RNA in situ) PMID:15501232; 2 more
- asp: (embryonic stage 12, microarray) PMID:15501232; (embryonic stage 10, microarray) PMID:15501232; 2 more
- bbg: (embryonic stage 9, RNA in situ) PMID:15501232; (embryonic stage 11, RNA in situ) PMID:15501232; 2 more
- bdg: (embryonic stage 10, RNA in situ) PMID:15501232; (embryonic stage 12, RNA in situ) PMID:15501232; 2 more
- be: (embryonic stage 11, RNA in situ) PMID:15501232; (embryonic stage 12, RNA in situ) PMID:15501232; 2 more
- bero (belly roll): (embryonic stage 12, RNA in situ); (embryonic stage 11, RNA in situ)
- bib: (embryonic stage 11, RNA in situ) PMID:15501232; (embryonic stage 10, RNA in situ) PMID:15501232; 2 more
- bnb: (embryonic stage 12, RNA in situ); (embryonic stage 10, RNA in situ) PMID:15501232; 4 more
- brk: (embryonic stage 10, RNA in situ) PMID:15501232; (embryonic stage 11, RNA in situ); 4 more
- bru3: (embryonic stage 11, RNA in situ); (embryonic stage 12, RNA in situ)
- btl (breathless): (embryonic stage 9, RNA in situ) PMID:15501232; (embryonic stage 11, in situ reporter) PMID:9374395; 3 more
- btn: (embryonic stage 12, RNA in situ); (embryonic stage 11, RNA in situ)
- CaBP1: (embryonic stage 12, RNA in situ) PMID:15501232; (embryonic stage 10, RNA in situ) PMID:15501232; 2 more
- cact: (embryonic stage 12, RNA in situ) PMID:15501232; (embryonic stage 9, RNA in situ) PMID:15501232; 2 more
- Cad74A: (embryonic stage 9, RNA in situ) PMID:15501232; (embryonic stage 12, RNA in situ) PMID:15501232; 4 more
- cas: (embryonic stage 9, RNA in situ) PMID:15501232; (embryonic stage 12, RNA in situ) PMID:15501232; 5 more
- CASK: (embryonic stage 10, RNA in situ) PMID:15501232; (embryonic stage 12, RNA in situ); 4 more
- cdi (center divider): (embryonic stage 12, RNA in situ) PMID:15501232; (embryonic stage 9, RNA in situ) PMID:15501232; 2 more
- CenB1A: (embryonic stage 11, RNA in situ); (embryonic stage 11, RNA in situ) PMID:15501232; 4 more
- CG11248: (embryonic stage 9, microarray) PMID:15501232; (embryonic stage 11, microarray) PMID:15501232; 2 more
- CG11370: (embryonic stage 12, RNA in situ); (embryonic stage 11, RNA in situ)
- CG11409: (embryonic stage 12, RNA in situ); (embryonic stage 11, RNA in situ)
- CG11696: (embryonic stage 11, RNA in situ); (embryonic stage 12, RNA in situ)
- CG11902: (embryonic stage 11, RNA in situ); (embryonic stage 12, RNA in situ)
- CG13894: (embryonic stage 11, RNA in situ); (embryonic stage 12, RNA in situ)
- CG14042: (embryonic stage 11, RNA in situ); (embryonic stage 12, RNA in situ)
- CG14883: (embryonic stage 11, RNA in situ); (embryonic stage 12, RNA in situ)
- CG15480: (embryonic stage 11, RNA in situ); (embryonic stage 12, RNA in situ)
- CG3097: (embryonic stage 9, RNA in situ) PMID:15501232; (embryonic stage 11, RNA in situ); 4 more
- CG31145: (embryonic stage 11, RNA in situ) PMID:15501232; (embryonic stage 11, RNA in situ); 4 more
- CG4133: (embryonic stage 10, RNA in situ) PMID:15501232; (embryonic stage 11, RNA in situ) PMID:15501232; 4 more
- CG4213: (embryonic stage 11, RNA in situ); (embryonic stage 12, RNA in situ)
- CG42268: (embryonic stage 12, RNA in situ); (embryonic stage 9, RNA in situ) PMID:15501232; 4 more
- CG4328: (embryonic stage 11, RNA in situ); (embryonic stage 12, RNA in situ)
- CG4455: (embryonic stage 9, RNA in situ) PMID:15501232; (embryonic stage 12, RNA in situ) PMID:15501232; 2 more
- CG45075 (uncharacterized protein): (embryonic stage 11, RNA in situ); (embryonic stage 12, RNA in situ)
- CG45263 (uncharacterized protein): (embryonic stage 11, RNA in situ); (embryonic stage 12, RNA in situ) PMID:15501232; 4 more
- CG5854: (embryonic stage 9, RNA in situ) PMID:15501232; (embryonic stage 10, RNA in situ) PMID:15501232; 2 more
- CG7271: (embryonic stage 12, RNA in situ) PMID:15501232; (embryonic stage 11, RNA in situ) PMID:15501232; 2 more
- CG8026: (embryonic stage 11, RNA in situ) PMID:15501232; (embryonic stage 12, RNA in situ) PMID:15501232; 2 more
- chk: (embryonic stage 12, RNA in situ); (embryonic stage 12, RNA in situ) PMID:15501232; 4 more
- chrb: (embryonic stage 11, RNA in situ); (embryonic stage 12, RNA in situ)
- ci: (embryonic stage 9, RNA in situ) PMID:15501232; (embryonic stage 10, RNA in situ) PMID:15501232; 2 more
- ClC-a: (embryonic stage 10, RNA in situ) PMID:15501232; (embryonic stage 11, RNA in situ) PMID:15501232; 2 more
- comm: (embryonic stage 10, RNA in situ) PMID:15501232; (embryonic stage 11, RNA in situ); 4 more
- comt: (embryonic stage 12, RNA in situ); (embryonic stage 11, RNA in situ); 4 more
- Con: (embryonic stage 10, RNA in situ) PMID:15501232; (embryonic stage 12, RNA in situ) PMID:15501232; 2 more
- corn: (embryonic stage 10, RNA in situ) PMID:15501232; (embryonic stage 11, RNA in situ) PMID:15501232; 2 more
- Cpr78Cb: (embryonic stage 9, RNA in situ) PMID:15501232; (embryonic stage 10, RNA in situ) PMID:15501232; 2 more
- ct: (embryonic stage 12, RNA in situ); (embryonic stage 11, RNA in situ)
- D: (embryonic stage 11, RNA in situ); (embryonic stage 9, RNA in situ) PMID:16631157; 5 more
- Delta: (embryonic stage 11, RNA in situ) PMID:15501232; (embryonic stage 9, RNA in situ) PMID:15501232; 2 more
- Dg: (embryonic stage 12, RNA in situ) PMID:15501232; (embryonic stage 9, RNA in situ) PMID:15501232; 2 more
- Diap1: (embryonic stage 9, RNA in situ) PMID:15501232; (embryonic stage 11, RNA in situ) PMID:15501232; 2 more
- Dlip3: (embryonic stage 12, microarray) PMID:15501232; (embryonic stage 11, microarray) PMID:15501232; 2 more
- dnr1: (embryonic stage 12, RNA in situ); (embryonic stage 11, RNA in situ)
- dpn: (embryonic stage 12, RNA in situ) PMID:15501232; (embryonic stage 10, RNA in situ) PMID:15501232; 2 more
- dve: (embryonic stage 9, RNA in situ) PMID:15501232; (embryonic stage 12, RNA in situ) PMID:15501232; 2 more
- E(spl)mbeta-HLH: (embryonic stage 10, RNA in situ) PMID:15501232; (embryonic stage 9, RNA in situ) PMID:15501232; 2 more
- E2f1: (embryonic stage 10, RNA in situ) PMID:15501232; (embryonic stage 12, RNA in situ) PMID:15501232; 2 more
- Ect3: (embryonic stage 9, RNA in situ) PMID:15501232; (embryonic stage 12, RNA in situ); 4 more
- edl: (embryonic stage 10, RNA in situ) PMID:15501232; (embryonic stage 9, RNA in situ) PMID:15501232; 2 more
- en: (embryonic stage 9, immunohistochemistry) PMID:16631157; (embryonic stage 12, RNA in situ); 5 more
- Epac: (embryonic stage 9, RNA in situ) PMID:15501232; (embryonic stage 10, RNA in situ) PMID:15501232; 2 more
- esg: (embryonic stage 10, RNA in situ) PMID:15501232; (embryonic stage 9, RNA in situ) PMID:15501232; 5 more
- eve: (embryonic stage 9, immunohistochemistry) PMID:16631157
- Fas1: (embryonic stage 12, RNA in situ) PMID:15501232; (embryonic stage 9, RNA in situ) PMID:15501232; 2 more
- fd59A: (embryonic stage 12, RNA in situ) PMID:15501232; (embryonic stage 11, RNA in situ) PMID:15501232; 2 more
- Fhos: (embryonic stage 11, RNA in situ) PMID:15501232; (embryonic stage 9, RNA in situ) PMID:15501232; 2 more
- Fkbp12: (embryonic stage 9, RNA in situ) PMID:15501232; (embryonic stage 11, RNA in situ) PMID:15501232; 2 more
- fkh: (embryonic stage 11, RNA in situ); (embryonic stage 12, RNA in situ)
- ftz: (embryonic stage 11, RNA in situ); (embryonic stage 12, RNA in situ)
- gce: (embryonic stage 11, RNA in situ); (embryonic stage 12, RNA in situ)
- Gdi: (embryonic stage 12, RNA in situ) PMID:15501232; (embryonic stage 10, RNA in situ) PMID:15501232; 2 more
- glec: (embryonic stage 9, RNA in situ) PMID:15501232; (embryonic stage 10, RNA in situ) PMID:15501232; 2 more
- GLS: (embryonic stage 12, RNA in situ); (embryonic stage 11, RNA in situ)
- goe: (embryonic stage 10, RNA in situ) PMID:15501232; (embryonic stage 9, RNA in situ) PMID:15501232; 2 more
- gsb-n: (embryonic stage 12, RNA in situ) PMID:15501232; (embryonic stage 9, RNA in situ) PMID:15501232; 2 more
- gukh: (embryonic stage 10, RNA in situ) PMID:15501232; (embryonic stage 9, RNA in situ) PMID:15501232; 2 more
- HGTX: (embryonic stage 10, RNA in situ) PMID:15501232; (embryonic stage 11, RNA in situ); 5 more
- hh: (embryonic stage 9, RNA in situ) PMID:16631157
- hid: (embryonic stage 11, RNA in situ); (embryonic stage 12, RNA in situ)
- HLH3B: (embryonic stage 12, RNA in situ); (embryonic stage 11, RNA in situ)
- Hs3st-A: (embryonic stage 11, RNA in situ); (embryonic stage 12, RNA in situ)
- Hsp23: (embryonic stage 12, RNA in situ); (embryonic stage 11, RNA in situ)
- Kank: (embryonic stage 11, RNA in situ); (embryonic stage 12, RNA in situ)
- kek1: (embryonic stage 12, RNA in situ) PMID:15501232; (embryonic stage 9, RNA in situ) PMID:15501232; 2 more
- klar: (embryonic stage 11, RNA in situ) PMID:15501232; (embryonic stage 9, RNA in situ) PMID:15501232; 2 more
- Klp61F: (embryonic stage 11, RNA in situ) PMID:15501232; (embryonic stage 12, RNA in situ) PMID:15501232; 2 more
- knrl: (embryonic stage 9, RNA in situ) PMID:15501232; (embryonic stage 12, RNA in situ) PMID:15501232; 2 more
- Kr (Kruppel): (embryonic stage 11, RNA in situ) PMID:15501232; (embryonic stage 10, RNA in situ) PMID:15501232; 2 more
- Kr-h1: (embryonic stage 12, RNA in situ) PMID:15501232; (embryonic stage 9, RNA in situ) PMID:15501232; 4 more
- KrT95D: (embryonic stage 11, RNA in situ); (embryonic stage 12, RNA in situ)
- l(1)sc: (embryonic stage 11, RNA in situ) PMID:15501232; (embryonic stage 9, RNA in situ) PMID:15501232; 5 more
- lcs: (embryonic stage 10, RNA in situ) PMID:15501232; (embryonic stage 11, RNA in situ) PMID:15501232; 2 more
- lin-28: (embryonic stage 10, RNA in situ) PMID:15501232; (embryonic stage 12, RNA in situ) PMID:15501232; 2 more
- link: (embryonic stage 10, RNA in situ) PMID:15501232; (embryonic stage 11, RNA in situ); 4 more
- lov: (embryonic stage 11, RNA in situ) PMID:15501232; (embryonic stage 11, RNA in situ); 4 more
- Lpin: (embryonic stage 11, RNA in situ) PMID:15501232; (embryonic stage 10, RNA in situ) PMID:15501232; 2 more
- mas: (embryonic stage 12, RNA in situ); (embryonic stage 12, RNA in situ) PMID:15501232; 4 more
- Mcm5: (embryonic stage 12, RNA in situ) PMID:15501232; (embryonic stage 11, RNA in situ); 4 more
- Mes2: (embryonic stage 12, RNA in situ); (embryonic stage 12, microarray) PMID:15501232; 4 more
- mfas: (embryonic stage 9, RNA in situ) PMID:15501232; (embryonic stage 10, RNA in situ) PMID:15501232; 2 more
- miple1: (embryonic stage 12, RNA in situ); (embryonic stage 11, RNA in situ)
- Mmp1: (embryonic stage 11, RNA in situ) PMID:15501232; (embryonic stage 12, RNA in situ) PMID:15501232; 2 more
- Mnt: (embryonic stage 11, RNA in situ); (embryonic stage 12, RNA in situ)
- naz: (embryonic stage 12, RNA in situ) PMID:15501232; (embryonic stage 11, RNA in situ) PMID:15501232; 2 more
- Nek2: (embryonic stage 12, RNA in situ); (embryonic stage 11, RNA in situ)
- nemy: (embryonic stage 10, microarray) PMID:15501232; (embryonic stage 11, RNA in situ); 4 more
- nerfin-1: (embryonic stage 10, RNA in situ) PMID:15501232; (embryonic stage 12, RNA in situ) PMID:15501232; 4 more
- NetA: (embryonic stage 11, RNA in situ); (embryonic stage 12, RNA in situ) PMID:15501232; 4 more
- NetB: (embryonic stage 12, RNA in situ) PMID:15501232; (embryonic stage 9, RNA in situ) PMID:15501232; 2 more
- neur: (embryonic stage 12, RNA in situ) PMID:15501232; (embryonic stage 10, RNA in situ) PMID:15501232; 2 more
- Nrt: (embryonic stage 11, RNA in situ); (embryonic stage 12, RNA in situ)
- NT1 (Neurotrophin 1): (embryonic stage 11, RNA in situ) PMID:15501232; (embryonic stage 12, RNA in situ); 4 more
- nub: (embryonic stage 9, RNA in situ) PMID:15501232; (embryonic stage 11, RNA in situ) PMID:15501232; 2 more
- nvy: (embryonic stage 12, RNA in situ) PMID:15501232; (embryonic stage 9, RNA in situ) PMID:15501232; 2 more
- Oatp26F: (embryonic stage 12, RNA in situ); (embryonic stage 11, RNA in situ)
- Oatp74D: (embryonic stage 11, RNA in situ); (embryonic stage 12, RNA in situ)
- oc: (embryonic stage 12, RNA in situ); (embryonic stage 11, RNA in situ)
- odd: (embryonic stage 10, RNA in situ) PMID:15501232; (embryonic stage 12, RNA in situ) PMID:15501232; 3 more
- Orct: (embryonic stage 12, microarray) PMID:15501232; (embryonic stage 11, microarray) PMID:15501232; 2 more
- pita: (embryonic stage 9, RNA in situ) PMID:15501232; (embryonic stage 11, RNA in situ) PMID:15501232; 2 more
- Pitslre: (embryonic stage 11, RNA in situ); (embryonic stage 12, RNA in situ)
- PMCA: (embryonic stage 10, RNA in situ) PMID:15501232; (embryonic stage 11, RNA in situ) PMID:15501232; 2 more
- pod1: (embryonic stage 12, RNA in situ) PMID:15501232; (embryonic stage 9, RNA in situ) PMID:15501232; 2 more
- Ppcs: (embryonic stage 10, RNA in situ) PMID:15501232; (embryonic stage 9, RNA in situ) PMID:15501232; 2 more
- prd: (embryonic stage 9, immunohistochemistry) PMID:16631157
- pros: (embryonic stage 10, RNA in situ) PMID:15501232; (embryonic stage 12, RNA in situ) PMID:15501232; 2 more
- Ptp4E: (embryonic stage 12, RNA in situ); (embryonic stage 11, RNA in situ)
- Pura: (embryonic stage 10, RNA in situ) PMID:15501232; (embryonic stage 12, RNA in situ) PMID:15501232; 2 more
- Pvf2: (embryonic stage 12, RNA in situ); (embryonic stage 11, RNA in situ)
- Pvf3: (embryonic stage 9, RNA in situ) PMID:15501232; (embryonic stage 11, RNA in situ); 4 more
- pxb: (embryonic stage 10, RNA in situ) PMID:15501232; (embryonic stage 11, RNA in situ) PMID:15501232; 5 more
- pyd3: (embryonic stage 12, RNA in situ); (embryonic stage 11, RNA in situ)
- Ran: (embryonic stage 10, RNA in situ) PMID:15501232; (embryonic stage 9, RNA in situ) PMID:15501232; 2 more
- rau: (embryonic stage 10, RNA in situ) PMID:15501232; (embryonic stage 12, RNA in situ) PMID:15501232; 4 more
- ReepA: (embryonic stage 12, RNA in situ); (embryonic stage 11, RNA in situ)
- rho: (embryonic stage 11, RNA in situ) PMID:15501232; (embryonic stage 12, RNA in situ) PMID:15501232; 2 more
- RhoBTB: (embryonic stage 12, RNA in situ); (embryonic stage 11, RNA in situ)
- Rip11: (embryonic stage 11, RNA in situ) PMID:15501232; (embryonic stage 10, RNA in situ) PMID:15501232; 2 more
- robo1: (embryonic stage 11, RNA in situ) PMID:15501232; (embryonic stage 12, RNA in situ) PMID:15501232; 2 more
- rst: (embryonic stage 12, RNA in situ); (embryonic stage 12, RNA in situ) PMID:15501232; 4 more
- run: (embryonic stage 9, immunohistochemistry) PMID:16631157
- S: (embryonic stage 10, RNA in situ) PMID:15501232; (embryonic stage 12, RNA in situ) PMID:15501232; 2 more
- sc: (embryonic stage 10, RNA in situ) PMID:15501232; (embryonic stage 12, RNA in situ) PMID:15501232; 2 more
- sca: (embryonic stage 11, RNA in situ) PMID:15501232; (embryonic stage 10, RNA in situ) PMID:15501232; 2 more
- Sema1b: (embryonic stage 9, RNA in situ) PMID:15501232; (embryonic stage 11, RNA in situ) PMID:15501232; 2 more
- Sema5c: (embryonic stage 10, RNA in situ) PMID:15501232; (embryonic stage 11, RNA in situ) PMID:15501232; 2 more
- shep: (embryonic stage 12, RNA in situ); (embryonic stage 11, RNA in situ); 4 more
- shg: (embryonic stage 12, RNA in situ); (embryonic stage 11, RNA in situ)
- Shrm: (embryonic stage 11, RNA in situ); (embryonic stage 12, RNA in situ)
- sick: (embryonic stage 12, RNA in situ); (embryonic stage 11, RNA in situ)
- sim: (embryonic stage 13, in situ reporter) PMID:7821222; (embryonic stage 9, RNA in situ) PMID:15501232; 10 more
- Sirup: (embryonic stage 11, RNA in situ) PMID:15501232; (embryonic stage 12, RNA in situ) PMID:15501232; 2 more
- slp1: (embryonic stage 12, RNA in situ); (embryonic stage 9, immunohistochemistry) PMID:16631157; 1 more
- slp2: (embryonic stage 12, RNA in situ) PMID:15501232; (embryonic stage 9, RNA in situ) PMID:15501232; 3 more
- sna: (embryonic stage 10, RNA in situ) PMID:15501232; (embryonic stage 12, RNA in situ); 4 more
- SNF4Agamma: (embryonic stage 12, RNA in situ) PMID:15501232; (embryonic stage 9, RNA in situ) PMID:15501232; 2 more
- sog: (embryonic stage 9, RNA in situ) PMID:15501232; (embryonic stage 11, RNA in situ); 4 more
- SP555: (embryonic stage 11, RNA in situ); (embryonic stage 12, RNA in situ)
- Stam: (embryonic stage 12, RNA in situ); (embryonic stage 11, RNA in situ)
- stan: (embryonic stage 11, RNA in situ); (embryonic stage 12, RNA in situ)
- Stat92E: (embryonic stage 10, RNA in situ) PMID:15501232; (embryonic stage 9, RNA in situ) PMID:15501232; 2 more
- Sulf1: (embryonic stage 11, RNA in situ); (embryonic stage 9, RNA in situ) PMID:15501232; 4 more
- Syp: (embryonic stage 11, RNA in situ); (embryonic stage 12, RNA in situ)
- tap (target of Poxn): (embryonic stage 10, RNA in situ) PMID:15501232; (embryonic stage 11, RNA in situ); 4 more
- Tl: (embryonic stage 11, RNA in situ) PMID:15501232; (embryonic stage 11, in situ reporter) PMID:7821222; 8 more
- tmod: (embryonic stage 12, RNA in situ); (embryonic stage 11, RNA in situ)
- Tmx3: (embryonic stage 12, RNA in situ); (embryonic stage 11, RNA in situ)
- tok (tolkin): (embryonic stage 12, RNA in situ) PMID:15501232; (embryonic stage 10, RNA in situ) PMID:15501232; 2 more
- Tom: (embryonic stage 10, RNA in situ) PMID:15501232; (embryonic stage 11, RNA in situ) PMID:15501232; 2 more
- Traf4: (embryonic stage 11, RNA in situ) PMID:15501232; (embryonic stage 12, RNA in situ) PMID:15501232; 2 more
- trbl: (embryonic stage 9, RNA in situ) PMID:15501232; (embryonic stage 10, RNA in situ) PMID:15501232; 4 more
- Tre1: (embryonic stage 12, RNA in situ); (embryonic stage 11, RNA in situ)
- Trf2: (embryonic stage 11, RNA in situ) PMID:15501232; (embryonic stage 9, RNA in situ) PMID:15501232; 2 more
- tsl: (embryonic stage 12, RNA in situ) PMID:15501232; (embryonic stage 11, RNA in situ); 4 more
- tutl: (embryonic stage 12, RNA in situ); (embryonic stage 11, RNA in situ)
- Ubx: (embryonic stage 11, RNA in situ) PMID:15501232; (embryonic stage 9, RNA in situ) PMID:15501232; 2 more
- unpg: (embryonic stage 12, RNA in situ); (embryonic stage 11, RNA in situ)
- Vav: (embryonic stage 11, RNA in situ); (embryonic stage 12, RNA in situ)
- vir-1: (embryonic stage 12, RNA in situ); (embryonic stage 11, RNA in situ)
- vvl: (embryonic stage 10, RNA in situ) PMID:15501232; (embryonic stage 12, RNA in situ); 4 more
- wg: (embryonic stage 9, RNA in situ) PMID:15501232; (embryonic stage 11, RNA in situ) PMID:15501232; 3 more
- wgn: (embryonic stage 11, RNA in situ); (embryonic stage 12, RNA in situ)
- wntD: (embryonic stage 12, RNA in situ) PMID:15501232; (embryonic stage 12, RNA in situ); 4 more
- wor: (embryonic stage 10, RNA in situ) PMID:15501232; (embryonic stage 9, RNA in situ) PMID:15501232; 2 more
- wrapper: (embryonic stage 12, RNA in situ); (embryonic stage 10, RNA in situ) PMID:15501232; 4 more
- zf30C: (embryonic stage 11, RNA in situ); (embryonic stage 12, RNA in situ)
- zfh1: (embryonic stage 11, RNA in situ) PMID:15501232; (embryonic stage 9, RNA in situ) PMID:15501232; 2 more
- zfh2: (embryonic stage 9, RNA in situ) PMID:15501232; (embryonic stage 12, RNA in situ) PMID:15501232; 2 more

Further genes annotated to more specific terms (5):
CG15236, jing, scb, SoxN, zld

Structure: midline primordium
Region of the developing embryonic central nervous system that is derived from the mesectoderm and found at the midline (Kearney et al., 2004). The mesectodermal cells have undergone further cell division and differentiation and a metameric organization is now more apparent (Kearney et al., 2004).
Identifier: FBbt:00005528
Parent terms: is a developing embryonic structure; is a primordium; is a mesectodermal derivative; part of presumptive embryonic/larval nervous system
Child terms with annotated genes: midline glial primordium (23); somatic cell of midline primordium (23)
